# Toriello-Lacassie-Droste syndrome ORPHA:3339

Organism: Homo sapiens
Source: Enrichr library Orphanet Augmented 2021
Set type: genes associated with a disease
Resource: http://www.orphadata.org/

Genes (101):
ZNF678, BCLAF1, CNOT6, ZBTB6, SUZ12, ARL5B, RNF138, RBM27, GNAI3, ZNF24, PAPOLG, MOB4, TERF1, TBL1XR1, G2E3, PPP2R5E, PHF6, SPAST, ZNF518A, CREB1, SCYL2, LYSMD3, CSNK1G3, RPAP3, GPBP1,
RB1CC1, C2orf69, LCORL, TMEM167A, GOLT1B, RSBN1, IREB2, DHX36, CNOT7, GTF2A1, DCK, ACTR2, ETNK1, KLHL28, SP4, ABHD13, KRAS, RNF2, OSBPL8, PPP2CA, ZBTB33, TDG, RASA2, COMMD2, MAPK8,
CHD1, EXOC5, IPMK, SMNDC1, CCNT1, FAR1, ABHD17B, AKIRIN1, DCP2, CTDSPL2, DNAJB14, PPP4R2, PTAR1, MIER3, H3-3A, TNKS2, SMC3, YWHAZ, SREK1IP1, BTF3L4, MTF2, MAP3K2, DCUN1D1, SPCS3, UBE2K,
ATG5, RCHY1, KIF2A, PTBP3, TENT4B, ATF2, G3BP2, CGGBP1, C21orf91, ZNF281, N4BP2, NRAS, FAM76B, GMCL1, SINHCAF, SOCS4, RAD21, ZNF92, TMEM170A, GABPA, STAG2, SIRT1, SMARCA5, ZNF770, ZDHHC20,
PGGT1B
